Cell type: Mesenchymal cell, Brain
Species: Mus musculus
Database: CellMarker 2.0
Cell Ontology: CL:0008019
Papers: Molecular and anatomical organization of the dorsal raphe nucleus. eLife 2019 (PMID 31411560)
Tissue: Brain
Condition: normal

Marker genes (4):
- Col3a1 (collagen, type III, alpha 1): experiment (PMID 31411560)
- Dcn (decorin): experiment (PMID 31411560)
- Pdgfra (platelet derived growth factor receptor, alpha polypeptide): experiment (PMID 31411560)
- Pdgfrb (platelet derived growth factor receptor, beta polypeptide): experiment (PMID 31411560)
